Organism: Macaca mulatta
Source: Gene Ontology annotations
Aspect: biological process
Evidence codes: IEA electronic annotation

Genes annotated directly (1):
- PPDPF (pancreatic progenitor cell differentiation and proliferation factor): involved in, IEA

Further genes annotated to more specific terms (27):
PRKCSH, HNF1A, LSR, CEBPB, PCK2, CDK5RAP3, PROX2, GFER, PCSK9, WNT4, PROX1, IL6, DNAAF1, ZIC3, E2F7, MET, HNF1B, RELA, PKD2, NPHP3, NIPBL, COBL, PCK1, E2F8, CITED2,
ATF2, CCDC39

GO term: hepaticobiliary system development
The progression of the hepaticobiliary system over time, from its formation to the mature structure. The hepaticobiliary system is responsible for metabolic and catabolic processing of small molecules absorbed from the blood or gut, hormones and serum proteins, detoxification, storage of glycogen, triglycerides, metals and lipid soluble vitamins and excretion of bile. Included are the synthesis of albumin, blood coagulation factors, complement, and specific binding proteins.
Identifier: GO:0061008
Synonyms: hepatobiliary system development
Parent terms: is a system development; is a animal gross anatomical part developmental process
Child terms with annotated genes: liver development (26); gallbladder development (1)
